Cardiomyocyte hypertrophy
Homo sapiens, miEAA, MNDR precursor

microRNAs (3):
- hsa-mir-19a
- hsa-mir-19b-1
- hsa-mir-373
